Regulator: HDAC3 (histone deacetylase 3)
Species: Homo sapiens
Database: RegNetwork

Targets (82):
- ALOX5 (arachidonate 5-lipoxygenase)
- ANKRD11 (ankyrin repeat domain 11)
- APOC3 (apolipoprotein C3)
- ARID4A (AT-rich interaction domain 4A)
- BCL3 (BCL3 transcription coactivator)
- BCOR (BCL6 corepressor)
- CBFA2T3 (CBFA2/RUNX1 partner transcriptional co-repressor 3)
- CCND1 (cyclin D1)
- CCT5 (chaperonin containing TCP1 subunit 5)
- CDH1 (cadherin 1)
- CDKN2A (cyclin dependent kinase inhibitor 2A)
- CORO2A (coronin 2A)
- CREBBP (CREB binding lysine acetyltransferase)
- CSNK2A1 (casein kinase 2 alpha 1)
- CXCR4 (C-X-C motif chemokine receptor 4)
- DAXX (death domain associated protein)
- DHX30 (DExH-box helicase 30)
- EED (embryonic ectoderm development)
- EGFR (epidermal growth factor receptor)
- GAS2 (growth arrest specific 2)
- GATA2 (GATA binding protein 2)
- GCM1 (GCM transcription factor 1)
- GPS2 (G protein pathway suppressor 2)
- GRHL1 (grainyhead like transcription factor 1)
- GTF2I (general transcription factor IIi)
- GTF2IRD1 (GTF2I repeat domain containing 1)
- HDAC1 (histone deacetylase 1)
- HDAC10 (histone deacetylase 10)
- HDAC3 (histone deacetylase 3)
- HDAC4 (histone deacetylase 4)
- HDAC5 (histone deacetylase 5)
- HDAC7 (histone deacetylase 7)
- HDAC9 (histone deacetylase 9)
- HIF1AN (hypoxia inducible factor 1 subunit alpha inhibitor)
- HR (HR lysine demethylase and nuclear receptor corepressor)
- HSPA4 (heat shock protein family A (Hsp70) member 4)
- HSPA8 (heat shock protein family A (Hsp70) member 8)
- IFNA1 (interferon alpha 1)
- JUN (Jun proto-oncogene, AP-1 transcription factor subunit)
- KLF6 (KLF transcription factor 6)
- LGALS9 (galectin 9)
- LSS (lanosterol synthase)
- MAPK11 (mitogen-activated protein kinase 11)
- MBD1 (methyl-CpG binding domain protein 1)
- MMP2 (matrix metallopeptidase 2)
- MYC (MYC proto-oncogene, bHLH transcription factor)
- NACC1 (nucleus accumbens associated 1)
- NCOR1 (nuclear receptor corepressor 1)
- NCOR2 (nuclear receptor corepressor 2)
- NFKBIA (NFKB inhibitor alpha)
- NR2C1 (nuclear receptor subfamily 2 group C member 1)
- NR2E3 (nuclear receptor subfamily 2 group E member 3)
- NRIP1 (nuclear receptor interacting protein 1)
- PCK2 (phosphoenolpyruvate carboxykinase 2, mitochondrial)
- PHB2 (prohibitin 2)
- PIAS2 (protein inhibitor of activated STAT 2)
- PML (PML nuclear body scaffold)
- PPARD (peroxisome proliferator activated receptor delta)
- PPARG (peroxisome proliferator activated receptor gamma)
- PPP4C (protein phosphatase 4 catalytic subunit)
- PPP4R1 (protein phosphatase 4 regulatory subunit 1)
- PRAM1 (PML-RARA regulated adaptor molecule 1)
- RB1 (RB transcriptional corepressor 1)
- RBBP4 (RB binding protein 4, chromatin remodeling factor)
- RELA (RELA proto-oncogene, NF-kB subunit)
- RUNX1T1 (RUNX1 partner transcriptional co-repressor 1)
- RUNX2 (RUNX family transcription factor 2)
- SMYD1 (SET and MYND domain containing 1)
- STAT3 (signal transducer and activator of transcription 3)
- SUV39H1 (SUV39H1 histone lysine methyltransferase)
- TAB2 (TGF-beta activated kinase 1 (MAP3K7) binding protein 2)
- TBL1X (transducin beta like 1 X-linked)
- TBL1XR1 (TBL1X/Y related 1)
- THAP11 (THAP domain containing 11)
- TLR9 (toll like receptor 9)
- TNF (tumor necrosis factor)
- TNFRSF14 (TNF receptor superfamily member 14)
- TP53 (tumor protein p53)
- ULBP1 (UL16 binding protein 1)
- VEGFA (vascular endothelial growth factor A)
- XPO1 (exportin 1)
- YY1 (YY1 transcription factor)
